Life stage: 335 min post first-cleavage Ce
Species: Caenorhabditis elegans
Database: WormBase development annotations
Description: The time period encompassing the 335th minute post first cleavage at 20 Centigrade with respect to Sulston's lineage tree.
Identifier: WBls:0000446
Parent terms: is a occurrent; is a C. elegans life stage occurring during enclosing embryo; part of enclosing embryo Ce

Genes expressed at this stage: WBPaper00040986 (57):
madf-10, R144.3, elt-1, C50F7.5, pha-4, glp-1, ceh-16, nhr-49, nhr-23, swsn-7, ceh-43, lsy-27, nhr-25, nfyb-1, tbx-8, lin-26, gadr-1, myrf-2, mab-5, cnd-1, sup-37, attf-4, ceh-6, unc-130, lin-32,
fkh-4, ama-1, pgp-3, elt-6, sdz-28, tps-2, dhhc-10, saeg-2, ceh-21, rbm-26, egl-5, ges-1, ceh-41, pal-1, nhr-171, eor-1, rad-54.L2, nhr-69, die-1, C25D7.10, moe-3, ttx-3, mnm-2, cdc-5L, F21D5.9,
dsl-1, alr-1, zip-8, nhr-68, egl-27, cep-1, lin-39
